18927283-TableS1
Homo sapiens, Harmonizome dataset GeneSigDB Published Gene Signatures

Study: PMID:18927283
Link: http://genesigdb.org/genesigdb/signaturedetail.jsp?signatureId=18927283-TableS1
Set type: PubMedID
Association: gene-PubMedID associations by PubMedID of publication reporting gene signature
Measurement: association by data aggregation

Genes (29):
- LILRB2 (leukocyte immunoglobulin like receptor B2)
- FPR1 (formyl peptide receptor 1)
- FCGBP (Fc gamma binding protein)
- S100A9 (S100 calcium binding protein A9)
- SYT5 (synaptotagmin 5)
- ZMYM4 (zinc finger MYM-type containing 4)
- LCN2 (lipocalin 2)
- HPCA (hippocalcin)
- CLN6 (CLN6 transmembrane ER protein)
- TRIM25 (tripartite motif containing 25)
- TFF1 (trefoil factor 1)
- CALU (calumenin)
- LMAN2L (lectin, mannose binding 2 like)
- PCNX2 (pecanex 2)
- THY1 (Thy-1 cell surface antigen)
- FCGR1BP (Fc gamma receptor Ib, pseudogene)
- GFRA4 (GDNF family receptor alpha 4)
- PTCRA (pre T cell antigen receptor alpha)
- TMCO4 (transmembrane and coiled-coil domains 4)
- ITGB1BP1 (integrin subunit beta 1 binding protein 1)
- PPFIA3 (PPFI scaffold protein A3)
- MALL (mal, T cell differentiation protein like)
- FKBP10 (FKBP prolyl isomerase 10)
- HTR7 (5-hydroxytryptamine receptor 7)
- CD209 (CD209 molecule)
- SIGMAR1 (sigma receptor chaperone 1)
- ATP6V1G1 (ATPase H+ transporting V1 subunit G1)
- MDC1 (mediator of DNA damage checkpoint 1)
- NRXN1 (neurexin 1)
